Organism: Xenopus tropicalis
Source: Gene Ontology annotations
Aspect: molecular function
Evidence codes: IBA biological aspect of ancestor; IEA electronic annotation

Genes annotated directly (2):
- as3mt: enables, IEA; IBA
- as3mt.2: enables, IEA; IBA

GO term: arsenite methyltransferase activity
Catalysis of the reaction: S-adenosyl-L-methionine + arsenite = S-adenosyl-L-homocysteine + methylarsonate.
Identifier: GO:0030791
Parent terms: is a S-adenosylmethionine-dependent methyltransferase activity
